Organism: Mus musculus
Source: MSigDB 2026.2.Mm, GO biological process

Members (104):
- Ednra (endothelin receptor type A)
- Vegfc (vascular endothelial growth factor C)
- Cx3cr1 (C-X3-C motif chemokine receptor 1)
- Akirin1 (akirin 1)
- Serpine1 (serine (or cysteine) peptidase inhibitor, clade E, member 1)
- Ccr2 (C-C motif chemokine receptor 2)
- Cxcr2 (C-X-C motif chemokine receptor 2)
- Wnt5a (WNT family member 5A)
- Vegfa (vascular endothelial growth factor A)
- Ccl27a (C-C motif chemokine ligand 27A)
- Spi1 (Spi-1 proto-oncogene)
- Lbp (lipopolysaccharide binding protein)
- Trpv4 (transient receptor potential cation channel, subfamily V, member 4)
- Ccl2 (C-C motif chemokine ligand 2)
- Rarres2 (retinoic acid receptor responder (tazarotene induced) 2)
- Cxcl14 (C-X-C motif chemokine ligand 14)
- Ccr7 (C-C motif chemokine receptor 7)
- Camk1d (calcium/calmodulin-dependent protein kinase ID)
- Creb3 (cAMP responsive element binding protein 3)
- Cxcl13 (C-X-C motif chemokine ligand 13)
- S100a14 (S100 calcium binding protein A14)
- App (amyloid beta precursor protein)
- Tnfsf14 (tumor necrosis factor (ligand) superfamily, member 14)
- Cx3cl1 (C-X3-C motif chemokine ligand 1)
- Il4 (interleukin 4)
- Aif1 (allograft inflammatory factor 1)
- Edn1 (endothelin 1)
- Ccl1 (C-C motif chemokine ligand 1)
- Cd74 (CD74 antigen (invariant polypeptide of major histocompatibility complex, class II antigen-associated))
- Mapk1 (mitogen-activated protein kinase 1)
- C1qbp (complement component 1, q subcomponent binding protein)
- Dnm1l (dynamin 1-like)
- Pla2g7 (phospholipase A2, group VII (platelet-activating factor acetylhydrolase, plasma))
- Tnfsf18 (tumor necrosis factor (ligand) superfamily, member 18)
- Adam17 (a disintegrin and metallopeptidase domain 17)
- Ccr1l1 (C-C motif chemokine receptor 1 like 1)
- F2rl1 (F2R like trypsin receptor 1)
- Dapk2 (death-associated protein kinase 2)
- Edn2 (endothelin 2)
- Edn3 (endothelin 3)
- Vegfb (vascular endothelial growth factor B)
- Il34 (interleukin 34)
- Slamf1 (signaling lymphocytic activation molecule family member 1)
- Il12a (interleukin 12a)
- Ccl7 (C-C motif chemokine ligand 7)
- Ripor2 (RHO family interacting cell polarization regulator 2)
- Oxsr1 (oxidative-stress responsive 1)
- Ano6 (anoctamin 6)
- Hmgb1 (high mobility group box 1)
- Cxcl10 (C-X-C motif chemokine ligand 10)
- Defb25 (defensin beta 25)
- Ccr1 (C-C motif chemokine receptor 1)
- Myo1f (myosin IF)
- Gpsm3 (G-protein signalling modulator 3 (AGS3-like, C. elegans))
- Pgf (placental growth factor)
- Il1b (interleukin 1 beta)
- Ptk2 (PTK2 protein tyrosine kinase 2)
- Ptn (pleiotrophin)
- Calr (calreticulin)
- Cxcl17 (C-X-C motif chemokine ligand 17)
- Ccl19 (C-C motif chemokine ligand 19)
- C3ar1 (complement component 3a receptor 1)
- Rac1 (Rac family small GTPase 1)
- Cxcl12 (C-X-C motif chemokine ligand 12)
- Mospd2 (motile sperm domain containing 2)
- Mapk3 (mitogen-activated protein kinase 3)
- Dysf (dysferlin)
- Thbs4 (thrombospondin 4)
- Trem1 (triggering receptor expressed on myeloid cells 1)
- Zfp580 (zinc finger protein 580)
- Mstn (myostatin)
- Ptk2b (PTK2 protein tyrosine kinase 2 beta)
- Ptprj (protein tyrosine phosphatase receptor type J)
- Gas6 (growth arrest specific 6)
- Ccl21a (C-C motif chemokine ligand 21 (serine))
- Fpr2 (formyl peptide receptor 2)
- Thbs1 (thrombospondin 1)
- Vegfd (vascular endothelial growth factor D)
- F7 (coagulation factor VII)
- C5ar1 (complement component 5a receptor 1)
- Sell (selectin, lymphocyte)
- Tirap (toll-interleukin 1 receptor (TIR) domain-containing adaptor protein)
- Il23a (interleukin 23, alpha subunit p19)
- Nedd9 (neural precursor cell expressed, developmentally down-regulated gene 9)
- Ccr6 (C-C motif chemokine receptor 6)
- Cmklr1 (chemerin chemokine-like receptor 1)
- Xcl1 (chemokine (C motif) ligand 1)
- Ccl21b (C-C motif chemokine ligand 21B (leucine))
- Adam10 (a disintegrin and metallopeptidase domain 10)
- Perp (PERP, TP53 apoptosis effector)
- Wnk1 (WNK lysine deficient protein kinase 1)
- Mcu (mitochondrial calcium uniporter)
- Swap70 (SWA-70 protein)
- Ccl3 (C-C motif chemokine ligand 3)
- Lgmn (legumain)
- Csf1 (colony stimulating factor 1 (macrophage))
- Nckap1l (NCK associated protein 1 like)
- Csf1r (colony stimulating factor 1 receptor)
- Tmem102 (transmembrane protein 102)
- Rac2 (Rac family small GTPase 2)
- Stk39 (serine/threonine kinase 39)
- Ppbp (pro-platelet basic protein)
- Mdk (midkine)
- Ccl5 (C-C motif chemokine ligand 5)

Gene list: GOBP_POSITIVE_REGULATION_OF_LEUKOCYTE_CHEMOTAXIS
positive regulation of leukocyte chemotaxis
Exact source: GO:0002690
